# SM3L.p

Organism: Caenorhabditis elegans
Source: Alliance of Genome Resources curated wild-type expression

post-embryonic cell of pedigree SM3L.p

Genes expressed here (1):
- dig-1 (Mesocentin): (Nematoda Life Stage, in situ reporter) PMID:16887823

Identifier: WBbt:0007343
Parent terms: is a post-embryonic cell
